# Ionocyte, Trachea

Organism: Mus musculus
Source: CellMarker 2.0
Tissue: Trachea
Condition: normal

Marker genes (4):
- Ascl3 (achaete-scute family bHLH transcription factor 3): experiment (PMID 33216742)
- Cftr (CF transmembrane conductance regulator): experiment (PMID 33216742)
- Foxi1 (forkhead box I1): experiment (PMID 33216742)
- Tfcp2l1 (transcription factor CP2-like 1): experiment (PMID 33216742)

Cell Ontology: CL:0005006
Papers: SCRINSHOT enables spatial mapping of cell states in tissue sections with single-cell resolution. PLoS biology 2020 (PMID 33216742)
